# MAPK6

Organism: Homo sapiens
Source: Harmonizome dataset PhosphoSitePlus Substrates of Kinases
Set type: kinase
Association: substrate-kinase associations from low-throughput or high-throughput phosphoproteomics data
Measurement: association by data aggregation

mitogen-activated protein kinase 6. The protein encoded by this gene is a member of the Ser/Thr protein kinase family, and is most closely related to mitogen-activated protein kinases (MAP kinases). MAP kinases also known as extracellular signal-regulated kinases (ERKs), are activated through protein phosphorylation cascades and act as integration points for multiple biochemical signals. This kinase is localized in the nucleus, and has been reported to be activated in fibroblasts upon treatment with serum or phorbol esters. [provided by RefSeq, Jul 2008] (NCBI Entrez Gene Database, 5597)

Genes (2):
MAPK6, NCOA3

Link: http://www.ncbi.nlm.nih.gov/gene/5597
